3,4',5-trimethoxystilbene
Homo sapiens, Harmonizome dataset CTD Gene-Chemical Interactions

Link: http://ctdbase.org/detail.go?type=chem&acc=C497286
Set type: chemical
Association: gene-chemical associations by manual literature curation
Measurement: association by literature curation

Genes (15):
- AKT1 (AKT serine/threonine kinase 1)
- APP (amyloid beta precursor protein)
- CCND1 (cyclin D1)
- CDH1 (cadherin 1)
- CTNNB1 (catenin beta 1)
- CYP1A2 (cytochrome P450 family 1 subfamily A member 2)
- FOS (Fos proto-oncogene, AP-1 transcription factor subunit)
- GSK3B (glycogen synthase kinase 3 beta)
- JUN (Jun proto-oncogene, AP-1 transcription factor subunit)
- MMP2 (matrix metallopeptidase 2)
- MYC (MYC proto-oncogene, bHLH transcription factor)
- RELA (RELA proto-oncogene, NF-kB subunit)
- SNAI1 (snail family transcriptional repressor 1)
- TF (transferrin)
- VIM (vimentin)
